Organism: Mus musculus
Source: miEAA, miRPathDB GO Biological process mature

microRNAs (6):
- mmu-miR-148a-3p
- mmu-miR-148b-3p
- mmu-miR-152-3p
- mmu-miR-1960
- mmu-miR-378a-3p
- mmu-miR-509-5p

microRNA set: defense response to bacterium
